Organism: Homo sapiens
Source: CellMarker 2.0
Tissue: Undefined
Condition: normal

Marker genes (2):
- COL1A1 (collagen type I alpha 1 chain): experiment (PMID 30792848)
- osteocalcin: experiment (PMID 30792848)

Cell type: Osteoblast, Undefined
Cell Ontology: CL:0000062
Papers: Comparison of osteogenic differentiation capacity in mesenchymal stem cells derived from human amniotic membrane (AM), umbilical cord (UC), chorionic membrane (CM), and decidua (DC). Cell & bioscience 2019 (PMID 30792848)
